Gene list: PMC3827940-2045-3329-3-12-S1.docx-1-Supplementary Table 2 Minor Allele Frequencies MAF And P-Values For Comparison Of Genotype Frequencies Z9001 Genotyped Whites N 273 Versus Non-Whites N 58 1 MAF
Species: Homo sapiens
Database: Enrichr library Rummagene transcription factors
Study: PMC3827940
Set type: gene sets mined from supplementary tables of open-access papers
Resource: https://rummagene.com/

Genes (380):
ABL1, ACE, ACTR8, ADAR, AGER, AHRR, AIF1, AIFM2, AKT3, ALCAM, ALDH3B1, ALDH3B2, APOL1, APOL2, APOL3, APOL4, ATP6V1G2, B3GNT3, BAG1, BAG3, BAG6, BCL10, BCL2A1, BCL2L13, BCL2L14,
BIRC5, BPI, BRSK1, BST1, C4BPA, C5, C6, CAPN2, CARD14, CARD6, CASP1, CASP2, CASP4, CASP5, CASP7, CASP8, CASP9, CBLB, CCL26, CCNE1, CCR8, CD101, CD109, CD207, CD209,
CD226, CD247, CD27, CD274, CD36, CD40, CD44, CD74, CD84, CD8A, CDK2, CDKN2D, CFH, CHIA, CHRNA2, CIITA, CLCF1, CMTM6, CR2, CSF1, CUL5, CX3CR1, CXCL10, CXCL16, CXCL9,
CYP11A1, CYP17A1, CYP19A1, CYP24A1, CYP27B1, CYP2A13, CYP2A6, CYP2A7, CYP2B6, CYP2C18, CYP2C19, CYP2C9, CYP2U1, CYP4B1, CYP4F3, CYP8B1, DAP, DAPK1, DLG5, DNAAF10, DNAJA3, DOCK2, DPP4, DUSP10, DUSP2,
DUSP6, EDAR, EDARADD, EGF, EGFR, ENTPD1, ESR1, ETS1, F11R, F13A1, FAM3B, FAS, FASLG, FCER1G, FCGR2A, FCGR2B, FCGR2C, FGA, FGB, FLT3, FOS, FPR1, FYB1, GATA3, GBP4,
GBP7, GHR, GMIP, GPR15, GPX6, GRN, GSTM3, GZMB, GZMH, HAVCR1, HDAC4, HLA-DMA, HLA-DRA, HSP90B1, HSP90B2P, IFI35, IFIH1, IFNAR1, IFNGR1, IFNGR2, IFNL1, IFNL2, IFNL3, IFNLR1, IGF1,
IGF1R, IGFBP3, IGLL1, IGLL5, IL10, IL10RA, IL10RB, IL11, IL11RA, IL12A, IL12B, IL13, IL15RA, IL16, IL17RA, IL18R1, IL18RAP, IL19, IL1A, IL1B, IL1RAPL2, IL20RA, IL20RB, IL22RA1, IL22RA2,
IL23R, IL24, IL25, IL3, IL31RA, IL33R, IL36A, IL36G, IL36RN, IL38, IL4R, IL5RA, IL7R, INHBA, INPP5D, INSL3, IRF2, IRF3, IRF8, ITGAE, ITGB2, ITGB3, KIR2DL1, KIR2DL2, KIR2DL3,
KIR2DL4, KIR2DL5A, KIR2DL5B, KIR2DP1, KIR2DS1, KIR2DS2, KIR2DS3, KIR2DS4, KIR2DS5, KIR3DL1, KIR3DL2, KIR3DL3, KIR3DP1, KIR3DS1, KLRC4-KLRK1, KLRK1, LAG3, LECT2, LGALS8, LIF, LIFR, LILRA1, LILRA2, LILRA3, LILRA4,
LILRA6, LILRB1, LILRB2, LILRB5, LIPA, LITAF, LPAR2, LST1, LTBR, LTF, LY75, LY75-CD302, LY9, LYN, LYST, MALT1, MAP3K6, MAPK13, MAPK9, MASP2, MBL2, MERTK, METTL1, MICA, MICB,
MMD, MMP1, MMP10, MMP12, MMP14, MMP16, MMP2, MMP3, MMP7, MMP8, MMP9, MNDA, MTHFR, MYD88, NCF2, NECTIN2, NFAT5, NFATC1, NFATC3, NFATC4, NFKBIE, NMI, NOD2, NOS1, NR4A2,
OAS1, OAS2, OR2B11, PARP1, PAX5, PDCD1LG2, PDCD5, PDCD6IP, PDF, PDGFRA, PECAM1, PGLYRP2, PGLYRP3, PIAS4, PIK3R1, PILRB, PIM1, PLA2G2D, PLAU, PLRG1, PLXNC1, PNO1, PPARA, PPARGC1B, PPIC,
PPIE, PPP1R15A, PPP2R2B, PPP3R1, PRKCB, PRKCE, PRKCQ, PRKCZ, PTCRA, PTEN, PTGER3, PTGER4, PTGIS, PTK2B, PTPN12, PTPN13, PTPN22, PTPRB, PTPRD, PTPRE, PTPRG, PTPRJ, PTPRK, PTPRR, PTPRT,
PTPRU, PTPRZ1, PUS7L, PYHIN1, RAG1, RO60, S1PR2, S1PR3, SARM1, SELE, SELP, SERPINB2, SERPINE1, SH2B3, SLAMF1, SPINK5, STAT2, STAT3, SULT2A1, SUN2, SYK, TAP2, TAPBP, TBX21, TEC,
TESK1, TGFB1, TGFB2, TGFB3, TGFBR1, THPO, TICAM2, TLR1, TLR3, TLR5, TLR6, TLR7, TLR8, TMCO6, TNFAIP6, TNFRSF10A, TNFRSF10B, TNFRSF10C, TNFRSF10D, TNFRSF11A, TNFRSF11B, TNFRSF14, TNFRSF19, TRAF1, TRAF3,
TRAF3IP2, TRAP1, TXK, VEGFA, ZAP70
